Compound: fluconazole
Species: Homo sapiens
Database: DrugCentral

Targets (4):
- CYP51A1 (cytochrome P450 family 51 subfamily A member 1): pKd 4.4; enzyme
- CYP3A4 (cytochrome P450 family 3 subfamily A member 4): pIC50 5.1; enzyme
- CYP2C9 (cytochrome P450 family 2 subfamily C member 9): pIC50 4.54; enzyme
- CYP2C19 (cytochrome P450 family 2 subfamily C member 19): pIC50 5.09; enzyme
